Organism: Homo sapiens
Source: Enrichr library Tissue Protein Expression from ProteomicsDB
Set type: proteins with high abundance in a cell line or tissue by mass spectrometry
Resource: https://www.proteomicsdb.org/

Genes (301):
AADAT, ACBD7, ADARB2, ADAT2, ADGRE4P, AFAP1L2, AFTPH, ANKRD39, ANKS1B, ANXA2P2, ARG2, ARHGAP32, ARL5B, ARL6IP6, ARMC7, ATAD5, ATP6V0D2, ATPSCKMT, AURKC, B4GALT3, BCL2L15, BCOR, BET1L, BTBD17, C14orf119,
C2orf42, C2orf69, CABLES1, CALHM4, CAMSAP3, CAPS2, CBX8, CCDC138, CCDC144BP, CCDC148, CCDC154, CCDC160, CCDC89, CCDC9B, CCR5, CD1E, CENPQ, CERKL, CFAP47, CGNL1, CHKA, CHRM5, CLEC11A, CLSPN, CMIP,
CMKLR2, CMYA5, CNNM3, CNTD1, CNTN3, COBL, COL27A1, CPLX2, CPNE7, CREBZF, CRIPT, CST7, CTNNBIP1, CUL7, CYTL1, DACH1, DAPK1, DDX53, DEF6, DEUP1, DGKE, DGKH, DNAH11, DNAJC30, DOCK8-AS1,
DPH1, ECT2, EEF1AKMT2, EEPD1, EHD3, ENPP6, EP300, EPS8L3, ETNK1, EVPLL, FABP6, FAM120AOS, FASTKD3, FAT4, FBXL15, FBXO17, FBXO36, FBXW12, FGD5, FGFR1OP2, FGFR4, FREM1, FRMPD3, FRMPD4, FXYD6,
GABRP, GAL, GDE1, GLB1L2, GLS2, GPN2, GPR155, GPR179, GPR180, GPX2, GRAMD2B, HLA-DMA, HLCS, HNF1A, HPDL, ID1, IFNE, IFRD1, INO80D, IQCC, IQCJ, IZUMO2, KALRN, KATNA1, KCNH1,
KCNH7, KDR, KIAA0513, KIAA1958, KIF5A, KIN, KLHDC8A, KLK6, KRT76, LCK, LGR4, LIME1, LIPT2, LMO4, LRP3, LRRC28, MACC1, MAEL, MAGI1, MANEAL, MAP3K5, MED25, MED28, MEGF8, METTL14,
MKX, MLC1, MMACHC, MND1, MON1B, MPP7, MSR1, MTCL2, MTMR3, MYCBP2, MYCN, MYH3, MYO10, MYO15B, MYO7A, NAA40, NAALAD2, NAPB, NAT2, NCOA1, NKD1, NLRP14, NMNAT3, NOAZFP, NOL4,
NSD2, NSL1, NSMCE1, NTRK1, NUSAP1, OLFM1, ORC6, OSBP2, OTOF, OTOGL, PATJ, PCBP4, PCDHAC2, PCP4, PDE10A, PDZD8, PERP, PHYHIPL, PIK3C2B, PIK3R5, PIKFYVE, PLEKHA1, POLR3D, PPFIA4, PPIL2,
PRAG1, PRELID2, PRG4, PRMT7, PRPF18, PRR23E, PRR9, PRRC2B, PSMC3IP, RAB20, RAB39A, RAB44, RABGAP1L, RAD54B, RANBP10, RASSF1, RASSF6, RBIS, RIOK3, RNF157, ROBO1, RTKN2, SEC14L4, SENP1, SETD1A,
SETD1B, SGO2, SH3TC2, SIGLEC8, SKP2, SLC13A5, SLC25A14, SLC28A3, SLC38A5, SLC45A4, SMC1B, SMG6, SMURF1, SOX9, SPEG, SPINDOC, SPN, SRRM3, STK32C, STMN3, STOX2, STRA6, STX1A, SULF1, SWSAP1,
SYN1, SYS1, SYT1, SYT10, TAF5L, TAT, TBKBP1, TDRD3, TERF2, TESC, TET3, TIPIN, TLR8, TMEM151A, TMEM163, TMEM208, TMEM45B, TMEM64, TNFSF4, TNRC18, TOP3A, TOPBP1, TOX, TPCN1, TRAPPC14,
TRBC1, TRIB2, TRPC7, TRPM5, TSSK1B, TUT1, USP22, VGF, VIL1, VPS33A, VSNL1, WDFY2, WRAP73, WWP2, XYLT1, ZACN, ZBED1, ZFHX4, ZFP14, ZFPM1, ZNF318, ZNF404, ZNF484, ZNF738, ZNF761,
ZNF880

Set: KM-12 cell
